PMC5120258-srep37393-s5.xlsx-Signalling-UP
Homo sapiens, Enrichr library Rummagene signatures

Study: PMC5120258
Set type: gene sets mined from supplementary tables of open-access papers
Resource: https://rummagene.com/

Labelled up (100):
RCN1, PRSS16, GDNF, MMP9, NRN1, VGF, WNT3, BDNF, WNT16, LRFN5, CHRND, CBLN1, EFNA2, NXPH4, WNT6, CALCA, C1QL4, GRIN3B, SFRP2, PDGFRA, SLITRK3, LRFN2, TAFA2, KIRREL2, GRM4,
ULBP3, GABRA4, LGR5, DLL3, FLT3, FGF5, SFRP1, LINGO1, NTF3, NTN1, FNDC1, ADCYAP1, SLC8A2, SCN4B, DHH, GPR158, SHISA2, RGMA, ALKAL2, RSPO3, COCH, RTN4RL2, GABBR2, LTK, PLXNA4,
GFRA2, COL27A1, INSRR, IDUA, GRIK5, PTH1R, WNT2B, NOTUM, LGI3, NRXN2, LRP1, COL2A1, KIT, AMN, RAMP2, SHH, ICAM5, LRP2, SFRP5, CHRD, LTBP4, RTBDN, SPON1, INHBB, CHRNB1,
ULBP2, OSTM1, DKK2, EPHA6, KREMEN2, FGF19, CDCP1, CRTAC1, TRH, COMP, GRIN2D, ROR2, NPR1, SHISA3, LRRC26, ULBP1, GRIN1, NPTX1, CPXM1, IGSF9B, F12, FGF8, HS3ST1, PTHLH, GRIN2A
